Organism: Caenorhabditis elegans
Source: Alliance of Genome Resources disease annotations
Evidence codes: IEA electronic annotation

Associated genes (1):
- irk-3 (IRK_C domain-containing protein;Inward rectifier potassium channel C-terminal domain-containing protein): implicated via orthology, IEA based on Kcnj8 (Mmu), kcnj8 (Dre)

Disease: hypertrichotic osteochondrodysplasia Cantu type
An osteochondrodysplasia that is characterized by congenital hypertrichosis, neonatal macrosomia, and cardiomegaly.
Identifier: DOID:0060569
Synonyms: Cantu syndrome; hypertrichosis-osteochondrodysplasia-cardiomegaly syndrome; hypertrichotic osteochondrodysplasia
Parent terms: is a osteochondrodysplasia; is a hypertrichosis; is a Cardiomegaly
